# astrocyte activation

Organism: Gallus gallus
Source: Gene Ontology annotations
Aspect: biological process
Evidence codes: IBA biological aspect of ancestor; IEA electronic annotation

A change in morphology and behavior of an astrocyte resulting from exposure to a cytokine, chemokine, cellular ligand, or soluble factor.

Genes annotated directly (1):
- CNTF (ciliary neurotrophic factor): involved in, IBA

Genes annotated directly: involved in, IEA (4):
APP, C1QA, INFG, PSEN1

Identifier: GO:0048143
Parent terms: is a glial cell activation; part of astrocyte development
Child terms with annotated genes: astrocyte activation involved in immune response (2)
